chr12 109682197 109747960
Mus musculus, miEAA, miRBase Cluster precursor

microRNAs (40):
- mmu-mir-494
- mmu-mir-667
- mmu-mir-412
- mmu-mir-299b
- mmu-mir-541
- mmu-mir-329
- mmu-mir-134
- mmu-mir-495
- mmu-mir-300
- mmu-mir-411
- mmu-mir-543
- mmu-mir-539
- mmu-mir-323
- mmu-mir-544
- mmu-mir-496a
- mmu-mir-3072
- mmu-mir-882
- mmu-mir-679
- mmu-mir-487b
- mmu-mir-377
- mmu-mir-1193
- mmu-mir-654
- mmu-mir-376c
- mmu-mir-369
- mmu-mir-376a
- mmu-mir-758
- mmu-mir-666
- mmu-mir-382
- mmu-mir-154
- mmu-mir-379
- mmu-mir-381
- mmu-mir-453
- mmu-mir-1197
- mmu-mir-376b
- mmu-mir-410
- mmu-mir-668
- mmu-mir-409
- mmu-mir-299a
- mmu-mir-485
- mmu-mir-380
